Organism: Drosophila melanogaster
Source: FlyEnrichr library GO Biological Process GeneRIF
Set type: genes linked to the term through PubMed papers that mention both

Genes (9):
Akt, Atg1, Sesn, usp, Atg13, mTor, htt, fkh, foxo

Set: negative regulation of TOR signaling (GO:0032007)
